# transitional cell carcinoma

Organism: Xenopus tropicalis
Source: Alliance of Genome Resources disease annotations
Evidence codes: IEA electronic annotation

A carcinoma that derives from transitional epithelial cells.

Associated genes (85):
- ctsh (cathepsin H): marker via orthology, IEA based on CTSH (Hsa)
- anxa1 (annexin A1 gene 1): marker via orthology, IEA based on Anxa1 (Rno)
- cd44 (CD44 molecule (IN blood group)): implicated via orthology, IEA based on CD44 (Hsa)
- bcl2 (B-cell CLL/lymphoma 2): implicated via orthology, IEA based on BCL2 (Hsa)
- LOC100486598 (exportin-5): marker via orthology, IEA based on XPO5 (Hsa)
- mmp14 (matrix metallopeptidase 14): marker via orthology, IEA based on MMP14 (Hsa)
- erbb3 (erb-b2 receptor tyrosine kinase 3): marker via orthology, IEA based on ERBB3 (Hsa)
- ptges (prostaglandin E synthase): marker via orthology, IEA based on PTGES (Hsa), Ptges (Rno)
- anxa1.3 (annexin A1 gene 3): marker via orthology, IEA based on Anxa1 (Rno)
- timp1 (TIMP metallopeptidase inhibitor 1): marker via orthology, IEA based on TIMP1 (Hsa)
- brd4 (bromodomain containing 4): marker via orthology, IEA based on BRD4 (Hsa)
- fgf2 (fibroblast growth factor 2): marker via orthology, IEA based on FGF2 (Hsa)
- ptgs2 (prostaglandin-endoperoxide synthase 2): marker via orthology, IEA based on PTGS2 (Hsa)
- fgfr2 (fibroblast growth factor receptor 2): marker via orthology, IEA based on FGFR2 (Hsa)
- kdr (kinase insert domain receptor): marker via orthology, IEA based on KDR (Hsa)
- cdkn2b (cyclin-dependent kinase inhibitor 2B): implicated via orthology, IEA based on CDKN2A (Hsa) | marker via orthology, IEA based on CDKN2B (Hsa)
- cdkn1b (cyclin-dependent kinase inhibitor 1B (p27, Kip1)): marker via orthology, IEA based on CDKN1B (Hsa)
- areg (Amphiregulin): marker via orthology, IEA based on AREG (Hsa)
- tert (telomerase reverse transcriptase): marker via orthology, IEA based on TERT (Hsa)
- kissr2 (G protein-coupled receptor 54): marker via orthology, IEA based on KISS1R (Hsa)
- cd82 (CD82 molecule): marker via orthology, IEA based on CD82 (Hsa)
- hras (HRas proto-oncogene, GTPase): implicated via orthology, IEA based on HRAS (Hsa)
- egfr (epidermal growth factor receptor): marker via orthology, IEA based on EGFR (Hsa)
- cdk1 (cyclin-dependent kinase 1): marker via orthology, IEA based on CDK1 (Hsa)
- fgf1 (fibroblast growth factor 1): marker via orthology, IEA based on FGF1 (Hsa)
- daxx (death-associated protein 6): marker via orthology, IEA based on DAXX (Hsa)
- msh2 (mutS homolog 2): implicated via orthology, IEA based on MSH2 (Hsa)
- LOC100494927 (serine protease inhibitor Kazal-type 1): marker via orthology, IEA based on SPINK1 (Hsa)
- skp2 (S-phase kinase-associated protein 2, E3 ubiquitin protein ligase): marker via orthology, IEA based on SKP2 (Hsa)
- cav1 (caveolin 1): marker via orthology, IEA based on CAV1 (Hsa)
- faslg (Fas ligand): marker via orthology, IEA based on FASLG (Hsa)
- ctnnb1 (catenin beta 1): marker via orthology, IEA based on CTNNB1 (Hsa)
- apoa1 (apolipoprotein A-I): marker via orthology, IEA based on Apoa1 (Rno); IEA based on APOA1 (Hsa)
- rel (v-rel avian reticuloendotheliosis viral oncogene homolog): marker via orthology, IEA based on REL (Hsa)
- birc5 (baculoviral IAP repeat containing 5): marker via orthology, IEA based on BIRC5 (Hsa)
- kras (KRAS proto-oncogene, GTPase): marker via orthology, IEA based on KRAS (Hsa)
- tff3 (trefoil factor 3, gene 1): marker via orthology, IEA based on TFF1 (Hsa)
- xpo5.2 (exportin 5, gene 2): marker via orthology, IEA based on XPO5 (Hsa)
- tp73 (tumor protein p73): marker via orthology, IEA based on TP73 (Hsa)
- smad4 (SMAD family member 4): marker via orthology, IEA based on SMAD4 (Hsa)
- casp3.2 (caspase 3, gene 2): marker via orthology, IEA based on CASP3 (Hsa)
- tymp (thymidine phosphorylase): implicated via orthology, IEA based on TYMP (Hsa)
- bcl2l1 (BCL2 like 1): implicated via orthology, IEA based on BCL2L1 (Hsa)
- ogg1 (8-oxoguanine DNA glycosylase): implicated via orthology, IEA based on OGG1 (Hsa)
- cd9 (CD9 protein): marker via orthology, IEA based on CD9 (Hsa)
- gstt1 (glutathione S-transferase theta 1): marker via orthology, IEA based on GSTT1 (Hsa)
- bsg (basigin (Ok blood group)): marker via orthology, IEA based on BSG (Hsa)
- kiss1r (KISS1 receptor): marker via orthology, IEA based on KISS1R (Hsa)
- mmp2 (matrix metallopeptidase 2): marker via orthology, IEA based on MMP2 (Hsa)
- fas (Fas cell surface death receptor): marker via orthology, IEA based on FAS (Hsa)
- sox2 (SRY-box 2): marker via orthology, IEA based on SOX2 (Hsa)
- pou5f3.3 (POU class 5 homeobox 3, gene 3): marker via orthology, IEA based on POU5F1 (Hsa)
- ca9 (carbonic anhydrase IX): marker via orthology, IEA based on CA9 (Hsa)
- pak1 (p21 protein (Cdc42/Rac)-activated kinase 1): marker via orthology, IEA based on PAK1 (Hsa)
- angpt1 (angiopoietin 1): marker via orthology, IEA based on ANGPT1 (Hsa)
- cbx7 (chromobox 7): marker via orthology, IEA based on CBX7 (Hsa)
- nras (neuroblastoma RAS viral (v-ras) oncogene homolog): marker via orthology, IEA based on NRAS (Hsa)
- ctsb (cathepsin B): marker via orthology, IEA based on CTSB (Hsa)
- pou5f3.2 (POU class 5 homeobox 3, gene 2): marker via orthology, IEA based on POU5F1 (Hsa)
- ccnd1 (cyclin D1): marker via orthology, IEA based on CCND1 (Hsa), Ccnd1 (Rno)
- phb1 (prohibitin 1): marker via orthology, IEA based on PHB1 (Hsa)
- pla2g4a (phospholipase A2 group IVA): marker via orthology, IEA based on Pla2g4a (Rno)
- erbb4 (erb-b2 receptor tyrosine kinase 4): marker via orthology, IEA based on ERBB4 (Hsa)
- pou5f3 (POU class 5 homeobox 3, gene 1): marker via orthology, IEA based on POU5F1 (Hsa)
- ccnd2 (cyclin D2): implicated via orthology, IEA based on CCND2 (Hsa), Ccnd2 (Rno)
- rad50 (RAD50 homolog, double strand break repair protein): implicated via orthology, IEA based on RAD50 (Hsa)
- erbb2 (erb-b2 receptor tyrosine kinase 2): marker via orthology, IEA based on ERBB2 (Hsa)
- ywhaq (tyrosine 3-monooxygenase/tryptophan 5-monooxygenase activation protein theta): implicated via orthology, IEA based on SFN (Hsa)
- ctnna1 (catenin alpha 1): marker via orthology, IEA based on CTNNA1 (Hsa)
- XB22062350 (provisional ortholog of N-acetyltransferase 2): implicated via orthology, IEA based on NAT2 (Hsa)
- mmp15 (matrix metallopeptidase 15): marker via orthology, IEA based on MMP15 (Hsa)
- mthfr (methylenetetrahydrofolate reductase (NAD(P)H)): implicated via orthology, IEA based on MTHFR (Hsa)
- cdk4 (cyclin-dependent kinase 4): marker via orthology, IEA based on CDK4 (Hsa)
- timp2 (TIMP metallopeptidase inhibitor 2): marker via orthology, IEA based on TIMP2 (Hsa)
- tp63 (tumor protein p63): implicated via orthology, IEA based on TP63 (Hsa)
- relb (v-rel avian reticuloendotheliosis viral oncogene homolog B): marker via orthology, IEA based on RELB (Hsa)
- fgfr3 (fibroblast growth factor receptor 3 (achondroplasia, thanatophoric dwarfism)): implicated via orthology, IEA based on FGFR3 (Hsa)
- tp53 (tumor protein p53): marker via orthology, IEA based on TP53 (Hsa)
- kiss1 (kisspeptin): marker via orthology, IEA based on KISS1 (Hsa)
- gstm1 (glutathione S-transferase mu 1): implicated via orthology, IEA based on GSTM1 (Hsa) | marker via orthology, IEA based on GSTM1 (Hsa)
- rassf1 (Ras association domain family member 1): implicated via orthology, IEA based on RASSF1 (Hsa)
- xpo5 (exportin 5): marker via orthology, IEA based on XPO5 (Hsa)
- XB5857568 (provisional ortholog of apolipoprotein A1): marker via orthology, IEA based on Apoa1 (Rno); IEA based on APOA1 (Hsa)
- xrcc1 (X-ray repair complementing defective repair in Chinese hamster cells 1): implicated via orthology, IEA based on XRCC1 (Hsa)
- apc (adenomatous polyposis coli): implicated via orthology, IEA based on APC (Hsa)

Further genes annotated to more specific terms (3):
sf3b1, ca2, kdm6a

Identifier: DOID:2671
Synonyms: TCC; transitional carcinoma; transitional cell carcinomas; transitional cell tumor; urothelial carcinoma; urothelial cell carcinoma
Parent terms: is a carcinoma; is a Urologic Neoplasms
Child terms with annotated genes: bladder urothelial carcinoma (4)
